Disease: Calcification of coronary artery
Species: Homo sapiens
Database: DisGeNET, all sources
UMLS: C1611184
Class: Pathologic Function

Score 0.1 to 0.3 (51):
- ABCA1 (ATP binding cassette subfamily A member 1)
- APOB (apolipoprotein B)
- AQP9 (aquaporin 9)
- ABCC6 (ATP binding cassette subfamily C member 6)
- ALDH7A1 (aldehyde dehydrogenase 7 family member A1)
- TMEM258 (transmembrane protein 258)
- CDKN2B (cyclin dependent kinase inhibitor 2B)
- COL4A2 (collagen type IV alpha 2 chain)
- GABRG3 (gamma-aminobutyric acid type A receptor subunit gamma3)
- GALNT2 (polypeptide N-acetylgalactosaminyltransferase 2)
- GCKR (glucokinase regulator)
- GRK6 (G protein-coupled receptor kinase 6)
- HGD (homogentisate 1,2-dioxygenase)
- KLKB1 (kallikrein B1)
- LDLR (low density lipoprotein receptor)
- MYO1E (myosin IE)
- NT5E (5'-nucleotidase ecto)
- ENPP1 (ectonucleotide pyrophosphatase/phosphodiesterase 1)
- SERPINA1 (serpin family A member 1)
- PTPRN2 (protein tyrosine phosphatase receptor type N2)
- ATXN1 (ataxin 1)
- ST3GAL3 (ST3 beta-galactoside alpha-2,3-sialyltransferase 3)
- SLC20A2 (solute carrier family 20 member 2)
- VSNL1 (visinin like 1)
- ALDH1A2 (aldehyde dehydrogenase 1 family member A2)
- ZPR1 (ZPR1 zinc finger)
- TM4SF5 (transmembrane 4 L six family member 5)
- GPR55 (G protein-coupled receptor 55)
- MTSS1 (MTSS I-BAR domain containing 1)
- MAGI2 (membrane associated guanylate kinase, WW and PDZ domain containing 2)
- FRY (FRY microtubule binding protein)
- ABI3BP (ABI family member 3 binding protein)
- OSBPL3 (oxysterol binding protein like 3)
- NSG1 (neuronal vesicle trafficking associated 1)
- LRP1B (LDL receptor related protein 1B)
- ELOVL2 (ELOVL fatty acid elongase 2)
- TXNL4B (thioredoxin like 4B)
- PDSS2 (decaprenyl diphosphate synthase subunit 2)
- SPC25 (SPC25 component of NDC80 kinetochore complex)
- STARD9 (StAR related lipid transfer domain containing 9)
- G6PC2 (glucose-6-phosphatase catalytic subunit 2)
- DOCK7 (dedicator of cytokinesis 7)
- ARL9 (ARF like GTPase 9)
- PRICKLE2 (prickle planar cell polarity protein 2)
- PHACTR1 (phosphatase and actin regulator 1)
- SPRYD4 (SPRY domain containing 4)
- LINC02245 (long independently transcribed non-coding RNA 2245)
- CDKN2B-AS1 (CDKN2B and CDKN2A antisense cis and trans regulatory RNA 1)
- LINC01426 (long independently transcribed non-coding RNA 1426)
- LINC02669 (long independently transcribed non-coding RNA 2669)
- PPM1K-DT (PPM1K divergent transcript)
